# AM7

Organism: Homo sapiens
Source: Probes & Drugs

Targets (11):
- AURKA (aurora kinase A): biochemical pActivity 6.94
- BTK (Bruton tyrosine kinase): biochemical pActivity 7.72
- CSF1R (colony stimulating factor 1 receptor): biochemical pActivity 7.43
- EGFR (epidermal growth factor receptor): biochemical pActivity 5.77
- FLT4 (fms related receptor tyrosine kinase 4): biochemical pActivity 6.92
- KDR (kinase insert domain receptor): biochemical pActivity 6.38
- LCK (LCK proto-oncogene, Src family tyrosine kinase): biochemical pActivity 8.1
- MET (MET proto-oncogene, receptor tyrosine kinase): inhibitor; biochemical pActivity 7.77; cellular pActivity 8.05
- MST1R (macrophage stimulating 1 receptor): biochemical pActivity 6.71
- RPS6KB1 (ribosomal protein S6 kinase B1): biochemical pActivity 5.0
- TEK (TEK receptor tyrosine kinase): biochemical pActivity 6.54
